microRNA set: melanin biosynthetic process from tyrosine (GO:0006583)
Species: Homo sapiens
Database: miEAA, GO Annotations indirect mature

microRNAs (13):
hsa-miR-124-3p hsa-miR-1249-5p hsa-miR-1299 hsa-miR-181a-5p hsa-miR-330-5p hsa-miR-4782-5p hsa-miR-516b-5p hsa-miR-526b-5p hsa-miR-5706 hsa-miR-6515-5p hsa-miR-6783-5p hsa-miR-6797-5p hsa-miR-6869-5p
